Organism: Mus musculus
Source: Alliance of Genome Resources curated wild-type expression
Aspect: anatomical structure

Genes expressed here (73):
- Aard (alanine and arginine rich domain containing protein): (TS28, RNA in situ)
- Acsl1 (acyl-CoA synthetase long-chain family member 1): (TS28, RNA in situ)
- Actc1 (actin, alpha, cardiac muscle 1): (TS28, RNA in situ)
- Aldh1l1 (aldehyde dehydrogenase 1 family, member L1): (TS28, RNA in situ)
- Aldh9a1 (aldehyde dehydrogenase 9, subfamily A1): (TS28, RNA in situ)
- Aldoa (aldolase A, fructose-bisphosphate): (TS28, RNA in situ)
- Anpep (alanyl aminopeptidase, membrane): (TS28, RNA in situ)
- Ap1m2 (adaptor protein complex AP-1, mu 2 subunit): (TS28, RNA in situ)
- Aqp1 (aquaporin 1): (TS28, RNA in situ); (TS28, immunohistochemistry)
- Aqp11 (aquaporin 11): (TS28, RNA in situ)
- Atp1b1 (ATPase, Na+/K+ transporting, beta 1 polypeptide): (TS28, RNA in situ)
- Atp6v1e1 (ATPase, H+ transporting, lysosomal V1 subunit E1): (TS28, RNA in situ)
- C1qbp (complement component 1, q subcomponent binding protein): (TS28, RNA in situ)
- Ca4 (carbonic anhydrase 4): (TS28, RNA in situ)
- Ccnd1 (cyclin D1): (TS28, RNA in situ)
- Clcnka (chloride channel, voltage-sensitive Ka): (TS28, RNA in situ)
- Clcnkb (chloride channel, voltage-sensitive Kb): (TS28, RNA in situ)
- Cldn10 (claudin 10): (TS28, RNA in situ)
- Coxfa4 (cytochrome c oxidase associated subunit FA4): (TS28, RNA in situ)
- Ctnna1 (catenin alpha 1): (TS28, RNA in situ)
- Ctnnb1 (catenin beta 1): (TS28, RNA in situ)
- Cyp2j6 (cytochrome P450, family 2, subfamily j, polypeptide 6): (TS28, RNA in situ)
- Dld (dihydrolipoamide dehydrogenase): (TS28, RNA in situ)
- Dlst (dihydrolipoamide S-succinyltransferase): (TS28, RNA in situ)
- Ezr (ezrin): (TS28, RNA in situ)
- Fabp3 (fatty acid binding protein 3, muscle and heart): (TS28, RNA in situ)
- Fxyd2 (FXYD domain-containing ion transport regulator 2): (TS28, RNA in situ)
- Gad1 (glutamate decarboxylase 1): (TS28, RNA in situ)
- Gpi1 (glucose-6-phosphate isomerase 1): (TS28, RNA in situ)
- Gpx6 (glutathione peroxidase 6): (TS28, RNA in situ)
- Hhex (hematopoietically expressed homeobox): (TS28, RNA in situ)
- Hoxa13 (homeobox A13): (TS28, RNA in situ)
- Itga7 (integrin alpha 7): (TS28, RNA in situ)
- Kcnj1 (potassium inwardly-rectifying channel, subfamily J, member 1): (TS28, RNA in situ)
- Klhdc8a (kelch domain containing 8A): (TS28, RNA in situ)
- Lamb1 (laminin B1): (TS28, RNA in situ)
- Lig1 (ligase I, DNA, ATP-dependent): (TS28, RNA in situ)
- Ly6a (lymphocyte antigen 6 family member A): (TS28, RNA in situ)
- Mdh1 (malate dehydrogenase 1, NAD (soluble)): (TS28, RNA in situ)
- Me3 (malic enzyme 3, NADP(+)-dependent, mitochondrial): (TS28, RNA in situ)
- Mt1 (metallothionein 1): (TS28, RNA in situ)
- Mtcl1 (microtubule crosslinking factor 1): (TS28, RNA in situ)
- Negr1 (neuronal growth regulator 1): (TS28, RNA in situ)
- Pax8 (paired box 8): (TS28, RNA in situ)
- Plau (plasminogen activator, urokinase): (TS28, RNA in situ)
- Prdx1 (peroxiredoxin 1): (TS28, RNA in situ)
- Pter (phosphotriesterase related): (TS28, RNA in situ)
- Rbm47 (RNA binding motif protein 47): (TS28, RNA in situ)
- Slc12a1 (solute carrier family 12, member 1): (TS28, RNA in situ)
- Slc14a2 (solute carrier family 14 (urea transporter), member 2): (TS28, RNA in situ)
- Slc16a7 (solute carrier family 16 (monocarboxylic acid transporters), member 7): (TS28, RNA in situ)
- Slc17a3 (solute carrier family 17 (sodium phosphate), member 3): (TS28, RNA in situ)
- Slc19a1 (solute carrier family 19 (folate transporter), member 1): (TS28, RNA in situ)
- Slc25a3 (solute carrier family 25 (mitochondrial carrier, phosphate carrier), member 3): (TS28, RNA in situ)
- Slc25a5 (solute carrier family 25 (mitochondrial carrier, adenine nucleotide translocator), member 5): (TS28, RNA in situ)
- Slc4a11 (solute carrier family 4, sodium bicarbonate transporter-like, member 11): (TS28, RNA in situ)
- Slc5a1 (solute carrier family 5 (sodium/glucose cotransporter), member 1): (TS28, RNA in situ)
- Slc5a3 (solute carrier family 5 (inositol transporters), member 3): (TS28, RNA in situ)
- Slc6a13 (solute carrier family 6 (neurotransmitter transporter, GABA), member 13): (TS28, RNA in situ)
- Slc6a18 (solute carrier family 6 (neurotransmitter transporter), member 18): (TS28, RNA in situ)
- Slc9a3 (solute carrier family 9 (sodium/hydrogen exchanger), member 3): (TS28, RNA in situ)
- Sorl1 (sortilin-related receptor, LDLR class A repeats-containing): (TS28, RNA in situ)
- Spp1 (secreted phosphoprotein 1): (TS28, RNA in situ)
- Tnnc1 (troponin C, cardiac/slow skeletal): (TS28, RNA in situ)
- Tpi1 (triosephosphate isomerase 1): (TS28, RNA in situ)
- Trmt10c (tRNA methyltransferase 10C, mitochondrial RNase P subunit): (TS28, RNA in situ)
- Ube4b (ubiquitination factor E4B): (TS28, RNA in situ)
- Ugt1a6b (UDP glucuronosyltransferase 1 family, polypeptide A6B): (TS28, RNA in situ)
- Ugt2b34 (UDP glucuronosyltransferase 2 family, polypeptide B34): (TS28, RNA in situ)
- Umod (uromodulin): (TS28, immunohistochemistry); (TS28, RNA in situ)
- Uqcrc1 (ubiquinol-cytochrome c reductase core protein 1): (TS28, RNA in situ)
- Uqcrh (ubiquinol-cytochrome c reductase hinge protein): (TS28, RNA in situ)
- Zfp7 (zinc finger protein 7): (TS28, RNA in situ)

Further genes annotated to more specific terms (3):
Col18a1 Gprc5a Scin

Structure: loop of Henle of inner stripe of outer medulla
Identifier: EMAPA:29679
Parent terms: part of inner stripe of outer medulla
Child terms with annotated genes: thin descending limb of inner stripe of outer medulla (15); premacula segment of distal straight tubule of inner stripe of inner medulla (23)
